Organism: Homo sapiens
Source: ChEA3 tissue library, lung
Content: genes co-expressed with the factor in samples of this tissue

Co-expressed genes (300):
JADE3, LRP6, RGP1, NUFIP2, NUP153, RAVER2, ADNP2, ZBTB39, AC024937.6, NET1, ASXL1, ZNF300, CHD3, ZNF740, RBM12, FUBP1, SETD5, SMARCD1, ZNF507, ATL2, MED14, TOMM20, ZKSCAN8, FAN1, VANGL2,
ZDHHC23, PUM2, RALGAPB, CNOT1, YOD1, ERF, ZNF664, COPG2, EFNB3, ZNF711, CLSTN1, OTX1, ZNF146, BRD2, EIF2A, RFX7, STOX2, TXLNG, GBA2, ELP1, HNRNPL, ZXDB, NONO, CRISPLD1, PRP4K,
STRN, NEMP1, SRSF1, FAM168B, KDM5B, PHF10, DIDO1, SP1, ZNF609, DHX9, URI1, HOXC13, BTAF1, LPGAT1, RP5-862P8.2, KDM5C, ATAT1, ATP2A2, PLAGL2, SLC7A1, DESI2, CPSF7, SELENOI, POGK, OCRL,
CELSR2, PHKA2, CAMSAP2, SUCO, CASK, OSBP, DDR1, KLF5, TASOR2, ZNRF3, HNRNPA1, TET3, PATL1, SLC12A2, RPS7, ATRN, ERRFI1, DHX40, SEPHS1, DDX39B, TPR, KLHDC10, HMGCS1, BLTP2, PHKA1,
TAS2R6P, GTF2I, CLCN5, DUSP16, SIN3A, PATZ1, SYNCRIP, UBA2, ASPNAT, UBN1, KMT2B, CMTR1, ATP1A1, PERP, ARHGAP35, SCAF8, ZNF768, CREBZF, ERMP1, ZC3H11A, LIG3, KLHL15, ILF3, KPNA4, GCN1,
EIF4B, AP1G1, LMTK2, AKAP1, BRPF3, CDC42EP4, SIRT1, KLHL23, KIAA0753, MYEF2, NUP133, PRRC2A, PSME4, TRAF4, PANK3, FOXK2, RBBP6, HOOK1, LSM14B, RPRD1B, CPT1B, NUP160, ZMYM3, NR2C2, PRKCI,
MAP7, RPL6, OVGP1, KDM3A, PAQR6, CMTM4, GPR75, FAM199X, CYTH2, TRA2B, PPP4R2, SPIN3, SERTAD4, ARFGEF2, INTS2, ACACA, DHX15, KAT2A, PKP4, ZSWIM6, PLPP6, PHF8, UBQLN4, MED13, TRRAP,
PRPF8, IPO7, XPO1, ANAPC1, DSP, SNRNP200, IPO9, RP11-141C7.3, HUWE1, NUP205, FBXO11, TMEM123, TP53BP2, CBX1, FXR1, EPHB3, CKAP5, RBAK, SMC4, MED1, DSG2, TMTC4, MAML1, LHX4, MIER3,
DCAF12, PAN2, CES5AP1, QARS, ATXN1L, YJEFN3, SMC1A, MLLT10, CTD-2010I16.1, HNRNPU, ZNF189, ZCCHC3, DHX36, MPZL1, EDC4, ARL5B, USP24, ZNF318, ZBTB12, AP000344.4, KIF21A, RPRD1A, LANCL1, DDX3X, FAM168A,
FOXC1, CS, ATXN7L3, EP400, CD24, DIP2B, PPRC1, SOX8, TOP2B, NUP98, TCF20, HACD2, AC093838.4, CCAR2, PPM1H, UBAP2L, MEX3C, SMARCC1, AP2B1, ZNF281, CIC, TATDN2, LEMD2, EEF1A1, ECPAS,
CHD8, GALNT13, MFHAS1, NPY1R, ASIC3, RCOR1, SMCR8, UTP20, RUSF1, ADM5, IGSF3, IGF1R, HNRNPA3, ZBED4, CREB3L4, ADGRL1, HIP1R, NSD1, SACK1G, HCN3, CNOT3, OXGR1, VLDLR, RNF169, ARHGAP12,
FAM169A, ZMYM2, MPDZ, ZNF514, TAF5L, XPO7, ICE1, AHCTF1, EHF, KIAA1549, TNKS, AC011290.5, PIP4K2B, SAMD4B, PAXBP1, VEZF1, FBXO30, EPHA2, FNBP1L, RASSF10, PPP1R1B, SMO, ALDH5A1, PLEKHG2, SLC25A44

Transcription factor: ZBTB5 (zinc finger and BTB domain containing 5)
